Cell type: Muscle cells, Thymus
Species: Homo sapiens
Database: singleCellBase
Subtypes: Vascular smooth muscle cells
Papers: A cell atlas of Human thymic development defines T cell repertoire formation
Tissue: Thymus

Markers, PMID 32079746 (20):
- ACTA2 (actin alpha 2, smooth muscle)
- CALD1 (caldesmon 1)
- CAV1 (caveolin 1)
- COXFA4L2 (cytochrome c oxidase hypoxia associated subunit FA4L2)
- FABP4 (fatty acid binding protein 4)
- IGFBP7 (insulin like growth factor binding protein 7)
- ISYNA1 (inositol-3-phosphate synthase 1)
- MCAM (melanoma cell adhesion molecule)
- MT1A (metallothionein 1A)
- MT2A (metallothionein 2A)
- MYL9 (myosin light chain 9)
- MYLK (myosin light chain kinase)
- NOTCH3 (notch receptor 3)
- PLAC9 (placenta associated 9)
- PPP1R14A (protein phosphatase 1 regulatory inhibitor subunit 14A)
- RGS5 (regulator of G protein signaling 5)
- TAGLN (transgelin)
- TINAGL1 (tubulointerstitial nephritis antigen like 1)
- TPM1 (tropomyosin 1)
- TPM2 (tropomyosin 2)
